# frontal suture

Organism: Mus musculus
Source: Alliance of Genome Resources curated wild-type expression
Aspect: anatomical structure

Genes expressed here (14):
- Bglap (bone gamma carboxyglutamate protein): (TS28, immunohistochemistry) PMID:41521804
- Bglap2 (bone gamma-carboxyglutamate protein 2): (TS28, immunohistochemistry) PMID:41521804
- Col10a1 (collagen, type X, alpha 1): (TS28, immunohistochemistry) PMID:41521804
- Col2a1 (collagen, type II, alpha 1): (TS28, immunohistochemistry) PMID:41521804
- Ctnna2 (catenin alpha 2): (TS26, RT-PCR) PMID:32640236
- Fgf18 (fibroblast growth factor 18): (TS25, RNA in situ) PMID:11900978
- Fgf20 (fibroblast growth factor 20): (TS25, RNA in situ) PMID:11900978
- Fgfr2 (fibroblast growth factor receptor 2): (TS25, RNA in situ) PMID:11274405
- Icam1 (intercellular adhesion molecule 1): (TS26, RNA in situ) PMID:32640236
- Il11ra1 (interleukin 11 receptor subunit alpha 1): (TS28, RNA in situ) PMID:21741611
- Lgr5 (leucine rich repeat containing G protein coupled receptor 5): (TS26, RT-PCR) PMID:32640236
- Sox9 (SRY (sex determining region Y)-box 9): (TS28, immunohistochemistry) PMID:41521804
- Spon1 (spondin 1, (f-spondin) extracellular matrix protein): (TS26, RT-PCR) PMID:32640236
- Tnn (tenascin N): (TS28, RNA in situ) PMID:19489959

Further genes annotated to more specific terms (17):
- Sfrp2 (secreted frizzled-related protein 2)
- Mlip (muscular LMNA-interacting protein)
- Col5a1 (collagen, type V, alpha 1)
- Bmp8a (bone morphogenetic protein 8a)
- Acta2 (actin alpha 2, smooth muscle, aorta)
- Col8a1 (collagen, type VIII, alpha 1)
- Tnmd (tenomodulin)
- Capn6 (calpain 6)
- Myh8 (myosin, heavy polypeptide 8, skeletal muscle, perinatal)
- Col22a1 (collagen, type XXII, alpha 1)
- Igfbp3 (insulin-like growth factor binding protein 3)
- Frem1 (Fras1 related extracellular matrix protein 1)
- Cpxm2 (carboxypeptidase X, M14 family member 2)
- Tcf7 (transcription factor 7, T cell specific)
- Sgms2 (sphingomyelin synthase 2)
- Dkk1 (dickkopf WNT signaling pathway inhibitor 1)
- Postn (periostin, osteoblast specific factor)

Identifier: EMAPA:19226
Synonyms: metopic suture
Parent terms: is a cranial suture
Child terms with annotated genes: frontal suture frontal osteogenic front (9); frontal suture mesenchyme (12)
